Organism: Canis lupus familiaris
Source: Gene Ontology annotations
Aspect: biological process
Evidence codes: IEA electronic annotation

Genes annotated directly (2):
- SHANK3 (SH3 and multiple ankyrin repeat domains 3): involved in, IEA
- CAMK1 (calcium/calmodulin dependent protein kinase I): involved in, IEA

GO term: positive regulation of synapse structural plasticity
Any process that activates, maintains or increases the frequency, rate or extent of synaptic structural plasticity.
Identifier: GO:0051835
Synonyms: up regulation of synapse structural plasticity; up-regulation of synapse structural plasticity; upregulation of synapse structural plasticity
Parent terms: is a positive regulation of cellular component organization; is a regulation of synapse structural plasticity
